Kinase: PRKD1 (protein kinase D1)
Species: Homo sapiens
Database: KEA3, mentha library
Content: binding partners from mentha

Interacting proteins (40):
ADAP1, AKAP13, BAD, BTK, C1QBP, CDH1, COPS2, COPS5, COPS7A, FUCA1, GAN, HDAC5, HDAC7, HSCB, HSP90AA1, HSP90AB1, HSPB1, IBTK, JUN, MAPK13, MAPK8, MAPK9, MARK2, MT2A, NHERF2,
NOS1, PKM, PLCG1, PLCG2, PPP1R14A, PRKCE, PRKD1, SIX2, SYK, TFAP2A, TP53, USP28, YAP1, YWHAQ, YWHAZ
